Organism: Mus musculus
Source: Gene Ontology annotations
Aspect: biological process
Evidence codes: IDA direct assay; IEA electronic annotation; IGI genetic interaction; IMP mutant phenotype; ISO sequence orthology; ISS sequence or structural similarity

Genes annotated directly (5):
- Ids (iduronate 2-sulfatase): involved in, IMP PMID:30064964
- Arsb (arylsulfatase B): involved in, IMP PMID:24240681
- Idua (iduronidase, alpha-L): acts upstream of or within, IDA PMID:19751987; IMP PMID:19751987; IMP PMID:19834056 | involved in, IMP PMID:19751987; IMP PMID:25854773; ISS; IEA; 1 more
- Hexb (hexosaminidase B): involved in, IGI with Hexa PMID:11707436; IEA
- Hexa (hexosaminidase A): involved in, IGI with Hexb PMID:11707436; IEA

GO term: dermatan sulfate proteoglycan catabolic process
The chemical reactions and pathways resulting in the breakdown of dermatan sulfate proteoglycans, which consist of a core protein linked to a dermatan sulfate glycosaminoglycan. The dermatan sulfate chain is composed of the repeating disaccharide unit beta-(1,4)-D-hexuronic acid-beta-(1,3)-N-acetyl-D-galactosamine. The former can be a mixture of sulfated and nonsulfated D-glucuronic and L-iduronic acids and the latter can be O-sulfated.
Identifier: GO:0030209
Synonyms: chondroitin sulfate B catabolic process; chondroitin sulfate B catabolism; dermatan sulfate breakdown; dermatan sulfate catabolism; dermatan sulfate degradation; dermatan sulphate catabolic process
Parent terms: is a proteoglycan catabolic process; is a dermatan sulfate proteoglycan metabolic process
